# Kallmann syndrome

Organism: Mus musculus
Source: Alliance of Genome Resources disease annotations
Evidence codes: IEA electronic annotation; TAS traceable author statement

A hypogonadotropic hypogonadism with a defective sense of smell (anosmia or hyposmia).

Associated genes (3):
- Fgfr1 (fibroblast growth factor receptor 1): implicated via orthology, IEA based on FGFR1 (Hsa)
- Sox10 (SRY (sex determining region Y)-box 10): implicated, TAS (Sox10<tm1Weg>) PMID:23643381 | implicated via orthology, IEA based on SOX10 (Hsa)
- Wdr11 (WD repeat domain 11): implicated, TAS (Wdr11<Gt(Ayu21-KBW205)Imeg>) PMID:29263200

Shown not to apply (1):
- Nsmf (NMDA receptor synaptonuclear signaling and neuronal migration factor): not implicated, TAS (Nsmf<tm1.2Mrkr>) PMID:26977770

Further genes annotated to more specific terms (2):
- Prok2 (prokineticin 2)
- Prokr2 (prokineticin receptor 2)

Identifier: DOID:3614
Synonyms: anosmic hypogonadism; anosmic hypogonadisms; anosmic idiopathic hypogonadotropic hypogonadism; De Morsier-Kallman's syndrome; dysplasia olfactogenitalis of De Morsier; familial hypogonadism with anosmia
Parent terms: is a hypogonadotropic hypogonadism; is a syndrome; is a genetic disease; is a 46, XY Disorders of Sex Development
Child terms with annotated genes: hypogonadotropic hypogonadism 4 with or without anosmia (1); hypogonadotropic hypogonadism 2 with or without anosmia (1); hypogonadotropic hypogonadism 3 with or without anosmia (1)
